# GOMF_VESICLE_DOCKING_ACTIVITY

Organism: Mus musculus
Source: MSigDB 2026.2.Mm, GO molecular function

vesicle docking activity

Members (8):
- Stxbp1 (syntaxin binding protein 1)
- Unc13a (unc-13 homolog A)
- Ykt6 (YKT6 v-SNARE homolog (S. cerevisiae))
- Stx1b (syntaxin 1B)
- Syde1 (synapse defective 1, Rho GTPase, homolog 1 (C. elegans))
- Nrxn1 (neurexin I)
- Tprg1l (transformation related protein 63 regulated 1 like)
- Unc13b (unc-13 homolog B)

Exact source: GO:0160321
